# TG(22:0/20:2n6/22:2(13Z,16Z))

Organism: Homo sapiens
Source: Harmonizome dataset HMDB Metabolites of Enzymes
Set type: metabolite
Association: protein-metabolite associations by manual literature curation
Measurement: association by literature curation

Genes (34):
CD36, CEL, MGLL, LIPE, LIPG, MOGAT2, MOGAT1, APOB, LIPF, LPL, DGAT2, PNLIPRP1, MTTP, PNLIPRP2, PNPLA3, CPT1A, CPT2, SLC27A1, APOA4, CES1, APOC3, P4HB, MOGAT3, PLB1, APOA5,
APOE, APOA1, LIPA, PNLIP, CPT1B, CETP, PNPLA4, LIPC, DGAT1

Link: http://www.hmdb.ca/metabolites/HMDB46696
